GO term: postsynaptic density
Species: Gallus gallus
Database: Gene Ontology annotations
Description: An electron dense network of proteins within and adjacent to the postsynaptic membrane of an asymmetric, neuron-neuron synapse. Its major components include neurotransmitter receptors and the proteins that spatially and functionally organize them such as anchoring and scaffolding molecules, signaling enzymes and cytoskeletal components.
Identifier: GO:0014069
Synonyms: neuronal postsynaptic density; post synaptic density; post-synaptic density
Parent terms: is a postsynaptic specialization; part of asymmetric synapse
Child terms with annotated genes: postsynaptic density membrane (70); postsynaptic density, intracellular component (7)
Aspect: cellular component
Evidence codes: IBA biological aspect of ancestor; IEA electronic annotation; ISS sequence or structural similarity

Genes annotated directly (10):
- ARC (activity regulated cytoskeleton associated protein): located in, ISS; IEA
- DISC1 (disrupted in schizophrenia 1): is active in, IBA; IEA | located in, IEA
- DTNBP1 (dystrobrevin binding protein 1): located in, IEA; ISS
- GPHN (gephyrin): located in, IEA; ISS
- HOMER2 (homer scaffolding protein 2): is active in, IBA; IEA | located in, IEA
- NCS1 (neuronal calcium sensor 1): located in, ISS; IEA
- NTRK2 (neurotrophic receptor tyrosine kinase 2): is active in, IBA | located in, IEA; ISS
- PALM (paralemmin): located in, IEA; ISS PMID:17114649
- PRICKLE1 (prickle planar cell polarity protein 1): is active in, IBA; IEA
- PTPRS (protein tyrosine phosphatase, receptor type S): located in, IEA; ISS

Genes annotated directly: located in, IEA (66):
A0A8V0XYT9, A0A8V0YC00, A0A8V0ZAK7, ABHD17B, ABLIM1, ADAM10, ADCY1, ADCY8, ALS2, ARHGEF9, ATP1A1, ATP7A, BMPR2, BNIP3, BSN, CACNA1C, CALN1, CAMK2N1, CNKSR2, COX16, DBNL, DGCR8, DLG1, DLG2, DLG5,
DMTN, DROSHA, EPS8, FAM81A, FBXO45, FYN, GOPC, GPER1, GRIN3A, GRM1, GRM3, HOMER3, IGSF9B, IQSEC3, ITPR1, KCNAB2, KLHL17, LOC107049953, MAP1A, MAP1B, MAP2, MPDZ, NEFH, NETO1, NETO2,
NGFR, NPTN, PARK2, PCLO, PSD, PTEN, PTPRD, RGS14, SLC8A2, SORCS3, SPTBN1, SRGAP2, SYN2, SYT11, UBE3B, VPS35

Genes annotated directly: is active in, IBA | located in, IEA (14):
BCR, SHANK2, PICK1, GAP43, LRRC7, ADD3, NEURL1, DNAJC6, INSYN1, SH2D5, CAMK2G, INPP4A, HOMER1, SHANK3

Genes annotated directly: is active in, IBA (30):
ARHGAP33, A0A8V0Z6U3, PPP1R19L, ADD1, SHISA9, SCRIB, ADGRA1, SAMD14, INSYN2A, SRCIN1, MAPKAPK3, CABP1, USP8, AKAP5, ADD2, CABP2, PPP1R9A, ABR, KALRN, A0A8V0X3V8, SHISA8, SIGMAR1, NOS1, RTN1, CAMK2D,
PPP1R19B, SHISA6, ARHGAP44, OPCML, CAMK1

Genes annotated directly: is active in, IEA (22):
CAPZB, COMT, CRTAC1, DAPK1, DVL1, EGLN1, EIF3A, KPNA1, MIB1, MYO6, PAK2, PAK6, PLEKHA5, RPL12, RPL14, RPL6, RPL7, RPL8, RPLP0, RPS13, TSC2, VHL

Further genes annotated to more specific terms (59):
- ABHD17C (abhydrolase domain containing 17C)
- ADAM22 (ADAM metallopeptidase domain 22)
- ADGRB3 (adhesion G protein-coupled receptor B3)
- ANP32E (acidic nuclear phosphoprotein 32 family member E)
- ATP2B2 (ATPase plasma membrane Ca2+ transporting 2)
- CACNG2 (calcium voltage-gated channel auxiliary subunit gamma 2)
- CACNG3 (calcium voltage-gated channel auxiliary subunit gamma 3)
- CACNG4 (calcium voltage-gated channel auxiliary subunit gamma 4)
- CLSTN1 (calsyntenin 1)
- CLSTN3 (calsyntenin 3)
- CSMD2 (CUB and Sushi multiple domains 2)
- CTNNB1 (catenin beta 1)
- DAGLA (diacylglycerol lipase alpha)
- DLG3 (discs large MAGUK scaffold protein 3)
- DLGAP2 (DLG associated protein 2)
- ELFN1 (extracellular leucine rich repeat and fibronectin type III domain containing 1)
- ELFN2 (extracellular leucine rich repeat and fibronectin type III domain containing 2)
- ERBB4 (erb-b2 receptor tyrosine kinase 4)
- FGF22 (fibroblast growth factor 22)
- GPR158 (G protein-coupled receptor 158)
- GRIA1 (glutamate ionotropic receptor AMPA type subunit 1)
- GRIA2 (glutamate ionotropic receptor AMPA type subunit 2)
- GRIA4 (glutamate ionotropic receptor AMPA type subunit 4)
- GRID1 (glutamate ionotropic receptor delta type subunit 1)
- GRID2 (glutamate ionotropic receptor delta type subunit 2)
- GRIK1 (glutamate ionotropic receptor kainate type subunit 1)
- GRIK3 (glutamate ionotropic receptor kainate type subunit 3)
- GRIK4 (glutamate ionotropic receptor kainate type subunit 4)
- GRIN1 (glutamate ionotropic receptor NMDA type subunit 1)
- GRIN2B (glutamate ionotropic receptor NMDA type subunit 2B)
- GRIN2C (glutamate ionotropic receptor NMDA type subunit 2C)
- GRIN3B (glutamate ionotropic receptor NMDA type subunit 3B)
- GRM5 (glutamate receptor, metabotropic 5)
- GSG1L (GSG1 like)
- HMP19 (HMP19 protein)
- IQSEC1 (IQ motif and Sec7 domain 1)
- KBP (kainate binding protein)
- KCNT1 (potassium sodium-activated channel subfamily T member 1)
- LOC107054133 (uncharacterized LOC107054133)
- LRFN2 (leucine rich repeat and fibronectin type III domain containing 2)
- LRFN5 (leucine rich repeat and fibronectin type III domain containing 5)
- LRRC4C (leucine rich repeat containing 4C)
- LRRTM3 (leucine rich repeat transmembrane neuronal 3)
- NECTIN3 (nectin cell adhesion molecule 3)
- NOTCH1 (notch 1)
- NTM (neurotrimin)
- PLPPR4 (phospholipid phosphatase related 4)
- PRR7 (proline rich 7, synaptic)
- PTK2B (protein tyrosine kinase 2 beta)
- PTPRO (protein tyrosine phosphatase, receptor type O)
- RGS7BP (regulator of G-protein signaling 7 binding protein)
- RGS9 (regulator of G-protein signaling 9)
- SEMA4B (semaphorin 4B)
- SLITRK1 (SLIT and NTRK like family member 1)
- SLITRK5 (SLIT and NTRK like family member 5)
- SYNDIG1 (synapse differentiation inducing 1)
- TANC1 (tetratricopeptide repeat, ankyrin repeat and coiled-coil containing 1)
- TRAPPC4 (trafficking protein particle complex 4)
- VANGL2 (VANGL planar cell polarity protein 2)
